Organism: Schizosaccharomyces pombe
Source: PomBase single-locus phenotype annotations

Genes whose perturbation gives this phenotype (1):
- srw1 (substrate-specific mitotic G1 APC coactivator Srw1/Ste9): srw1::ura4 (disruption, Not assayed or wild type, Western blot assay) PMID:9398669

Phenotype: normal protein level during cell cycle arrest in mitotic G1 phase in response to nitrogen starvation
A cell phenotype in which the amount of protein measured in a cell that has arrested the mitotic cell cycle G1 phase in response to nitrogen starvation is normal (i.e. indistinguishable from wild type). Total protein or a specific protein may be affected.
Identifier: FYPO:0005409
Synonyms: normal cellular protein level during cell cycle arrest in mitotic G1 phase in response to nitrogen starvation; normal protein level during cell cycle arrest in mitotic G1 phase in response to nitrogen depletion; normal protein level during cell cycle arrest in mitotic G1 phase in response to nitrogen deprivation; normal protein level during mitotic G1 arrest in response to nitrogen starvation; normal protein level during nitrogen deprivation-induced G1 arrest
Parent terms: is a normal protein level during nitrogen starvation
